NAD transmembrane transporter activity
Mus musculus, Gene Ontology annotations

Enables the transfer of NAD from one side of a membrane to the other.

Identifier: GO:0051724
Synonyms: NAD (oxidized) transporter activity; NAD (reduced) transporter activity; NAD+ transporter activity; NADH transporter activity; nicotinamide adenine dinucleotide transmembrane transporter activity; oxidized NAD transporter activity
Parent terms: is a adenine nucleotide transmembrane transporter activity
Aspect: molecular function
Evidence codes: IBA biological aspect of ancestor; IEA electronic annotation; IMP mutant phenotype; ISO sequence orthology; ISS sequence or structural similarity

Genes annotated directly (4):
- Slc25a53 (solute carrier family 25, member 53): enables, IBA
- Slc25a51 (solute carrier family 25, member 51): enables, IMP (part of NAD+ biosynthetic process via the salvage pathway; occurs in mitochondrial inner membrane; has input NAD(1-)) PMID:32906142; ISS; IBA; ISO
- Slc25a17 (solute carrier family 25 (mitochondrial carrier, peroxisomal membrane protein), member 17): enables, ISS; IBA; IEA; ISO
- Slc25a47 (solute carrier family 25, member 47): enables, IMP PMID:36804859
